Factor: KDM4C (lysine demethylase 4C)
Organism: Homo sapiens
Source: GTRD 20.06 (part 3 of 4)
Method: at least one ChIP-seq meta-cluster of the factor in the promoter, -1000 to +100 bp from the transcription start site

Bound genes, continued:
ISCA1, ISCA2, ISG15, ISG20L2, ISM1, ISOC1, IST1, ISYNA1, ITCH, ITFG1, ITFG2, ITFG2-AS1, ITGA2, ITGA2B, ITGA3, ITGA4, ITGA5, ITGA6, ITGA7, ITGA9-AS1, ITGAE, ITGAV, ITGB1, ITGB1-DT, ITGB1BP1,
ITGB3BP, ITGB4, ITGB8, ITGB8-AS1, ITK, ITM2C, ITPA, ITPK1, ITPR1-DT, ITPR2, ITPRID1, ITPRID2, ITSN1, ITSN2, IZUMO4, JADE1, JADE2, JADE3, JAG1, JAK1, JAK3, JAKMIP1-DT, JAM3, JARID2, JARID2-AS1,
JAZF1, JDP2, JHY, JKAMP, JMJD1C, JMJD1C-AS1, JMJD4, JMJD6, JMJD7, JMJD7-PLA2G4B, JMJD8, JMY, JOSD1, JOSD2, JPH1, JPH2, JPT1, JPT2, JPX, JRK, JRKL, JSRP1, JTB, JTB-DT, JUN,
JUND, JUP, KANK1, KANK2, KANSL1, KANSL1-AS1, KANSL1L, KANSL3, KARS1, KAT14, KAT2A, KAT2B, KAT5, KAT6A, KAT6B, KAT7, KATNAL1, KATNAL2, KATNB1, KATNBL1, KATNIP, KAZALD1, KAZALD1-DT, KBTBD11-OT1, KBTBD2,
KBTBD3, KBTBD4, KBTBD6-DT, KBTBD8, KCMF1, KCNAB2, KCNB1, KCNC4, KCNC4-DT, KCNG3, KCNIP2-AS1, KCNIP3, KCNJ11, KCNJ3, KCNJ4, KCNJ5, KCNJ5-AS1, KCNK1, KCNK5, KCNMB4, KCNN4, KCNQ2, KCNT1, KCTD1, KCTD10,
KCTD11, KCTD13, KCTD15, KCTD16, KCTD17, KCTD18, KCTD2, KCTD20, KCTD21, KCTD5, KCTD6, KCTD7, KCTD9, KDELR1, KDELR2, KDF1, KDM1B, KDM2A, KDM2B, KDM3A, KDM4A, KDM4B, KDM4C, KDM4D, KDM5A,
KDM5B, KDM5C, KDM6A, KDM7A-DT, KDM8, KDSR, KDSR-DT, KEAP1, KGD4, KHDC1, KHDC1-AS1, KHDC4, KHDRBS1, KHDRBS3, KHK, KHSRP, KIAA0040, KIAA0232, KIAA0319, KIAA0319L, KIAA0513, KIAA0586, KIAA0753, KIAA0825, KIAA1143,
KIAA1191, KIAA1328, KIAA1586, KIAA1671, KIAA1958, KICS2, KIDINS220, KIF11, KIF13A, KIF14, KIF15, KIF16B, KIF17, KIF18A, KIF18B, KIF1B, KIF1C, KIF20A, KIF20B, KIF21A, KIF22, KIF23, KIF23-AS1, KIF2A, KIF2C,
KIF3A, KIF3B, KIF3C, KIF4A, KIF9, KIFAP3, KIFBP, KIFC2, KIN, KIRREL1, KITLG, KIZ, KLC1, KLC2, KLC3, KLC4, KLF10, KLF11, KLF13, KLF14, KLF15, KLF16, KLF2, KLF2-DT, KLF3,
KLF4, KLF6, KLF7, KLHDC1, KLHDC10, KLHDC2, KLHDC3, KLHDC4, KLHL17, KLHL18, KLHL2, KLHL20, KLHL21, KLHL24, KLHL27, KLHL28, KLHL36, KLHL42, KLHL5, KLHL7, KLHL8, KLHL9, KLK10, KLLN, KLRG1,
KMT2A, KMT2B, KMT2C, KMT2D, KMT2E, KMT5A, KMT5B, KNSTRN, KNTC1, KPNA2, KPNA3, KPNA5, KPNB1, KPNB1-DT, KPTN, KRABD3, KRABD4, KRABD5, KRAS, KRCC1, KRI1, KRIT1, KRT10, KRT10-AS1, KRT18P60,
KRT18P7, KRT24, KRT5, KRT8, KRT86, KRT8P12, KRTAP5-AS1, KRTCAP2, KSR1, KSR2, KTN1-AS1, KXD1, KYAT1, L2HGDH, L3HYPDH, L3MBTL1, L3MBTL2, L3MBTL3, L3MBTL4, LACC1, LACTB, LACTB2-AS1, LAD1, LAMA3, LAMB1,
LAMB3, LAMC1, LAMC2, LAMP1, LAMP2, LAMP3, LAMTOR1, LAMTOR2, LAMTOR4, LAMTOR5, LAMTOR5-AS1, LANCL2, LAP3, LAPTM4B, LARGE2, LARP1, LARP1B, LARP4, LARP4B, LARP4B-DT, LARP6, LARS2, LASP1, LAT2, LATS1,
LBH, LBHD1, LBR, LCA5, LCA5L, LCAT, LCDR, LCE3A, LCLAT1, LCMT1, LCMT1-AS1, LCOR, LCORL, LDAH, LDB1, LDHA, LDHB, LDLR, LDLRAD3, LDLRAD4, LEF1, LEF1-AS1, LEMD1, LENG8, LENG8-AS1,
LENG9, LEPROTL1, LETM1, LETM1P1, LETM2, LETMD1, LFNG, LGALS1, LGALS8, LGALSL, LGMN, LGR4, LGR4-AS1, LHFPL2, LHFPL6, LHPP, LHX1, LHX1-DT, LHX4, LIAS, LIFR, LIFR-AS1, LIG1, LIG3, LIG4,
LIMA1, LIMD1, LIMD2, LIMK2, LIMS1, LIMS2, LIN28B, LIN28B-AS1, LIN37, LIN52, LIN54, LIN7B, LIN7C, LIN9, LINC-PINT, LINC00173, LINC00240, LINC00334, LINC00466, LINC00472, LINC00602, LINC00612, LINC00629, LINC00652, LINC00662,
LINC00680, LINC00847, LINC00863, LINC00881, LINC00886, LINC00910, LINC00958, LINC00960, LINC01012, LINC01089, LINC01115, LINC01124, LINC01126, LINC01134, LINC01144, LINC01145, LINC01271, LINC01275, LINC01278, LINC01285, LINC01336, LINC01359, LINC01409, LINC01431, LINC01446,
LINC01465, LINC01502, LINC01535, LINC01547, LINC01558, LINC01586, LINC01607, LINC01623, LINC01664, LINC01703, LINC01775, LINC01816, LINC01844, LINC01852, LINC01902, LINC01970, LINC02018, LINC02108, LINC02166, LINC02210, LINC02268, LINC02321, LINC02352, LINC02356, LINC02453,
LINC02482, LINC02614, LINC02709, LINC02722, LINC02762, LINC02798, LINC02882, LINC02908, LINC02980, LINC02981, LINC02983, LINC02987, LINC03009, LINC03011, LINC03100, LINS1, LIPA, LIPT1, LIPT2, LITAF, LITATS1, LIX1L, LIX1L-AS1, LLGL1, LLGL2,
LLPH, LLPH-DT, LMAN2, LMAN2L, LMBR1, LMBRD2, LMF1, LMF2, LMLN, LMNA, LMNTD2, LMO4, LMO7, LMO7-AS1, LMTK2, LMTK3, LMX1B, LMX1B-DT, LNC-LBCS, LNCMB1, LNCOC1, LNP1, LNX2, LOC100130612, LOC100288637,
LOC100289230, LOC100418888, LOC100421257, LOC100422399, LOC100505942, LOC100506235, LOC100507053, LOC100507250, LOC100652758, LOC100996437, LOC101926907, LOC101927495, LOC101927572, LOC101927687, LOC101927702, LOC101927993, LOC101928053, LOC101928335, LOC101929073, LOC101929270, LOC101929408, LOC101929609, LOC105369147, LOC105369167, LOC105369728,
LOC105369885, LOC105370047, LOC105370103, LOC105370532, LOC105370802, LOC105370921, LOC105372165, LOC105372295, LOC105372430, LOC105372480, LOC105372705, LOC105373974, LOC105376060, LOC105377155, LOC107984643, LOC107985020, LOC107985532, LOC107986277, LOC112268270, LOC122526780, LOC124900193, LOC124900217, LOC124900275, LOC124900339, LOC124900375,
LOC124900430, LOC124901355, LOC124901405, LOC124902453, LOC124902769, LOC124903031, LOC124903398, LOC124903629, LOC124903667, LOC124903670, LOC124903750, LOC124903931, LOC124904039, LOC124904048, LOC124904411, LOC124904522, LOC124904642, LOC124904695, LOC124904795, LOC124904890, LOC124904917, LOC124906712, LOC124907725, LOC124909376, LOC127814295,
LOC283683, LOC389199, LOC400622, LOC645967, LOC646071, LOH12CR2, LONP1, LONRF1, LOXL1, LOXL1-AS1, LOXL2, LPCAT1, LPCAT3, LPCAT4, LPGAT1, LPGAT1-AS1, LPIN1, LPIN2, LPP, LPP-AS2, LRATD2, LRBA, LRCH3, LRCH4, LRFN3,
LRFN4, LRIG2-DT, LRIG3, LRIG3-DT, LRP10, LRP11, LRP12, LRP2BP, LRP3, LRP4-AS1, LRP5, LRP5L, LRP6, LRP8, LRPAP1, LRPPRC, LRR1, LRRC1, LRRC14, LRRC20, LRRC23, LRRC27, LRRC28, LRRC32, LRRC34,
LRRC37A17P, LRRC37A3, LRRC37A5P, LRRC37B, LRRC40, LRRC41, LRRC42, LRRC45, LRRC46, LRRC49, LRRC51, LRRC57, LRRC59, LRRC7, LRRC75A, LRRC75B, LRRC8A, LRRC8B, LRRC8C-DT, LRRC8D, LRRC8E, LRRFIP1, LRRFIP2, LRRIQ1, LRRIQ3,
LRRK1, LRSAM1, LRWD1, LSG1, LSM1, LSM10, LSM14A, LSM14B, LSM2, LSM3, LSM4, LSM5, LSM7, LSM8, LSR, LSS, LTA4H, LTAP1, LTBP1, LTBP2, LTBP3, LTBP4, LTBR, LTC4S, LTO1,
LTV1, LUC7L, LUC7L2, LUC7L3, LUZP1, LUZP2, LY6K, LY6S-AS1, LYAR, LYN, LYPD1, LYPD3, LYPD5, LYPD6B, LYPLA1, LYPLA2, LYPLAL1, LYPLAL1-DT, LYRM1, LYRM2, LYRM4, LYRM7, LYRM9, LYSET, LYSMD1,
LYSMD2, LYSMD3, LYSMD4, LYST, LZIC, LZTFL1, LZTR1, LZTS2, LZTS3, M6PR, MACF1, MACIR, MACO1, MACROD1, MACROH2A1, MAD1L1, MAD2L1BP, MAD2L2, MADCAM1, MADD, MAEA, MAF, MAF1, MAFA, MAFF,
MAFG, MAGEA12, MAGEA3, MAGI1, MAGI2, MAGI2-AS3, MAGI3, MAGIX, MAGOH-DT, MAGOHB, MAIP1, MAK16, MAL2, MALL, MALSU1, MALT1, MALT1-AS1, MAML1, MAML2, MAML3, MAMLD1, MAN1A1, MAN1A2, MAN1B1, MAN1B1-DT,
MAN1C1, MAN2A2, MAN2B1, MAN2B2, MAN2C1, MANBA, MANBAL, MANEA-DT, MANEAL, MANF, MAOA, MAP1A, MAP1LC3A, MAP1LC3B, MAP1S, MAP2, MAP2K1, MAP2K2, MAP2K3, MAP2K4, MAP2K4P1, MAP2K5, MAP3K10, MAP3K11, MAP3K12,
MAP3K13, MAP3K3, MAP3K4, MAP3K4-AS1, MAP3K5, MAP3K7, MAP3K8, MAP3K9, MAP3K9-DT, MAP4, MAP4K1, MAP4K2, MAP4K3, MAP4K3-DT, MAP4K4, MAP4K5, MAP6D1, MAP7D1, MAPDA, MAPK1, MAPK10, MAPK11, MAPK14, MAPK3, MAPK6,
MAPK6-DT, MAPK7, MAPK8, MAPK9, MAPK9-DT, MAPKAP1, MAPKAPK3, MAPKAPK5, MAPKAPK5-AS1, MAPKBP1, MAPRE2, MAPRE3, MAPRE3-AS1, MARCHF10, MARCHF2, MARCHF4, MARCHF5, MARCHF6, MARCHF6-DT, MARCHF8, MARCHF9, MARF1, MARK1, MARK2, MARK3,
MARK4, MARS1, MARVELD1, MARVELD3, MAST1, MAST2, MAST3, MAST4, MASTL, MAT2A, MAT2B, MATCAP1, MATCAP2, MATN1-AS1, MATN2, MATR3, MAU2, MAVS, MAX, MAZ, MB21D2, MBD1, MBD2, MBD3, MBD3L1,
MBD4, MBD5, MBD6, MBIP, MBNL1, MBNL3, MBOAT2, MBOAT7, MBP, MBTD1, MBTPS1, MCAT, MCC, MCCC1, MCEE, MCFD2, MCIDAS, MCL1, MCM10, MCM2, MCM3AP, MCM3AP-AS1, MCM4, MCM5, MCM7,
MCM8, MCM8-AS1, MCM9, MCMBP, MCOLN1, MCPH1, MCPH1-DT, MCRIP1, MCRIP2, MCRS1, MCTP1, MCTP2, MCU, MCUB, MDC1, MDFI, MDGA1, MDH1, MDK, MDM2, MDM4, MDN1, MDP1, ME2, MEA1,
MEAF6, MEAK7, MECOM, MECP2, MECR, MED1, MED12, MED13, MED13L, MED14, MED15, MED16, MED17, MED19, MED20, MED22, MED23, MED25, MED26, MED27, MED28, MED28-DT, MED29, MED30, MED31,
MED7, MED8, MEF2A, MEF2C, MEF2C-AS1, MEF2C-AS2, MEF2D, MEGF8, MEGF9, MEIG1, MEIS1, MEIS2, MEIS3, MELK, MELTF, MEMO1, MEN1, MERTK, MESD, MESP1, MET, METAP1D, Metazoa_SRP, METRN, METRNL,
METTL1, METTL13, METTL15, METTL16, METTL17, METTL18, METTL21A, METTL22, METTL23, METTL24, METTL25, METTL25B, METTL26, METTL3, METTL4, METTL5, METTL6, METTL8, METTL9, MEX3A, MEX3B, MEX3D, MFAP3, MFF, MFF-DT,
MFGE8, MFN1, MFN2, MFSD1, MFSD11, MFSD12, MFSD6, MFSD8, MGAT1, MGAT4A, MGAT4B, MGAT5, MGLL, MGME1, MGRN1, MGST3, MHENCR, MIA2, MIA2-AS1, MIA3, MIB1, MIB2, MICA, MICAL3, MICALL1,
MICB, MICOS10-DT, MICOS13, MICU2, MID1, MIDEAS, MIDEAS-AS1, MIDN, MIEF1, MIEF2, MIEN1, MIER1, MIER2, MIER3, MIF, MIF4GD, MIF4GD-DT, MIGA1, MIGA2, MILIP, MIMS1, MIMS2, MINDY1, MINDY2, MINDY2-DT,
MINDY4, MINK1, MIOS, MIPEPP3, MIPOL1, MIR1289-1, MIR1302-3, MIR130AHG, MIR132, MIR137HG, MIR141, MIR1470, MIR153-1, MIR1538, MIR17HG, MIR191, MIR1915, MIR193A, MIR193B, MIR193BHG, MIR200C, MIR200CHG, MIR210, MIR210HG, MIR2113HG,
MIR212, MIR219A1, MIR22HG, MIR301B, MIR3124, MIR3143, MIR3153, MIR3181, MIR3188, MIR3189, MIR3190, MIR3199-2, MIR31HG, MIR320A, MIR345, MIR3613, MIR3621, MIR3659HG, MIR3661, MIR3678, MIR378A, MIR378D2HG, MIR3913-1, MIR3928, MIR3936HG,
MIR3939, MIR425, MIR4258, MIR4434, MIR4449, MIR4453HG, MIR4470, MIR4479, MIR4482, MIR4500HG, MIR4512, MIR4515, MIR4520-2, MIR4522, MIR4638, MIR4648, MIR4665, MIR4674, MIR4727, MIR4733, MIR4733HG, MIR4734, MIR4754, MIR4757, MIR4767,
MIR4783, MIR5091, MIR5188, MIR548AL, MIR548AW, MIR5588, MIR5689HG, MIR5696, MIR6089, MIR6090, MIR615, MIR616, MIR638, MIR6508, MIR6515, MIR6737, MIR6781, MIR6790, MIR6853, MIR6892, MIR6893, MIR762, MIR933, MIRLET7I, MIS12,
MIS18BP1, MISFA, MISO1, MISP3, MITD1, MITF, MKI67, MKKS, MKLN1, MKLN1-AS, MKNK1, MKRN1, MKRN2, MKRN3, MKS1, MLH1, MLLT1, MLLT10, MLLT3, MLST8, MLX, MLXIP, MLXIPL, MLYCD, MMAB,
MMD, MMD2, MMP11, MMP14, MMP16, MMP17, MMP2, MMP25, MMP28, MMS19, MMS22L, MMUT, MN1, MND1, MNT, MNX1, MOAP1, MOB1A, MOB1B, MOB3A, MOB4, MOCOS, MOCS2, MOCS2-DT, MOCS3,
MOGS, MOK, MON1A, MON1B, MON2, MORC2, MORC3, MORC4, MORF4L1, MORF4L2, MORN1, MORN2, MORN4, MORN5, MOSMO, MOSPD2, MOSPD3, MOXD1, MPC1, MPC2, MPG, MPHOSPH10, MPHOSPH10P1, MPHOSPH6, MPHOSPH8,
MPHOSPH9, MPI, MPLKIP, MPND, MPP1, MPP2, MPP3, MPPE1, MPRIP, MPST, MPZL1, MPZL2, MRAS, MRC2, MRE11, MREG, MRFAP1L1, MRFAP1L2, MRGBP, MRGPRG-AS1, MRI1, MRM1, MRM2, MRM3, MRNIP,
MRNIP-DT, MROH1, MROH8, MRPL10, MRPL11, MRPL12, MRPL13, MRPL14, MRPL15, MRPL16, MRPL17, MRPL18, MRPL19, MRPL2, MRPL20, MRPL20-AS1, MRPL21, MRPL22, MRPL24, MRPL27, MRPL28, MRPL3, MRPL30, MRPL32, MRPL33,
MRPL34, MRPL36, MRPL37, MRPL38, MRPL39, MRPL4, MRPL40, MRPL42, MRPL43, MRPL44, MRPL46, MRPL47, MRPL48, MRPL50, MRPL52, MRPL55, MRPL57, MRPL58, MRPL9, MRPS11, MRPS12, MRPS14, MRPS16, MRPS17, MRPS18A,
MRPS18B, MRPS18C, MRPS2, MRPS21, MRPS22, MRPS23, MRPS24, MRPS25, MRPS26, MRPS27, MRPS30, MRPS30-DT, MRPS31, MRPS31P5, MRPS5, MRPS7, MRPS9, MRPS9-AS2, MRRF, MRS2, MRTFA, MRTFB, MRTO4, MSANTD2, MSANTD2-AS1,
MSANTD3, MSH2, MSH3, MSH6, MSI1, MSI2, MSL1, MSL2, MSL3, MSL3P1, MSMO1, MSRA, MSRB1, MSRB3, MST1, MSX2, MT1F, MT1M, MT1X, MT2A, MT4, MTA1, MTA1-DT, MTA2, MTA3,
MTAP, MTBP, MTCH1, MTCL1, MTCL2, MTCP1, MTDH, MTERF1, MTERF2, MTERF3, MTERF4, MTF1, MTF2, MTFMT, MTFP1, MTFR1, MTFR1L, MTG1, MTG2, MTHFD1, MTHFD1L, MTHFD2L, MTHFR, MTHFS, MTHFSD,
MTIF3, MTMR1, MTMR10, MTMR11, MTMR12, MTMR14, MTMR2, MTMR3, MTMR4, MTMR9LP, MTNAP1, MTO1, MTPAP, MTR, MTRES1, MTREX, MTRF1L, MTRFR, MTRR, MTSS1, MTSS2, MTTP, MTURN, MTUS1, MTUS1-DT,
MTUS2, MTX2, MUC12, MUC6, MUS81, MUTYH, MVB12A, MVB12B, MVD, MVK, MX1, MX2, MXD1, MXD3, MXD4, MXI1, MXRA7, MYB, MYBBP1A, MYBL1, MYBL2, MYBPC2, MYC, MYCBP, MYCBP2,
MYCBP2-AS1, MYCL, MYD88, MYDGF, MYG1, MYH10, MYH9-DT, MYL11, MYL12-AS1, MYL12A, MYL12B, MYL3, MYL5, MYL6B, MYNN, MYO10, MYO15A, MYO18A, MYO19, MYO1B, MYO1B-AS1, MYO1C, MYO1E, MYO3A, MYO5A,
MYO5B, MYO5C, MYO6, MYO9A, MYO9B, MYPOP, MYSM1, MYZAP, MZT1, MZT2A, MZT2B, N4BP1, N4BP2, N4BP2L1, N4BP2L2, N4BP3, NAA10, NAA15, NAA20, NAA25, NAA30, NAA35, NAA38, NAA40, NAA50,
NAA50P2, NAA60, NAA80, NAAA, NAALADL2, NAB1, NAB2, NABP1, NABP2, NACC2, NADK, NADK2, NADSYN1, NAE1, NAF1, NAGA, NAGK, NAGLU, NAGPA, NAGPA-AS1, NAIF1, NALT1, NAMPT, NAMPT-AS1, NANOS1,
NANOS3, NANP, NANS, NAP1L4, NAPB, NAPEPLD, NAPG, NARF, NARF-AS2, NARS1, NARS2, NAT10, NAT9, NATD1, NAV1, NAV2, NAXD-AS1, NAXE, NBDY, NBEAL1, NBN, NBPF1, NBPF11, NBPF12, NBPF15,
NBPF25P, NBPF3, NBPF9, NBR1, NBR2, NCAM2, NCAPD3, NCAPG2, NCAPH, NCAPH2, NCBP1, NCBP2, NCDN, NCEH1, NCK2, NCKAP5L, NCKIPSD, NCOA1, NCOA2, NCOA6, NCOA7, NCOR1, NCOR2, NCS1, NCSTN,
NDC1, NDC80, NDE1, NDEL1, NDFIP2, NDFIP2-AS1, NDN, NDOR1, NDRG1, NDRG3, NDRG4, NDST1, NDST2, NDUFA10, NDUFA11, NDUFA12, NDUFA2, NDUFA3, NDUFA5, NDUFA6-DT, NDUFA9, NDUFAB1, NDUFAF1, NDUFAF3, NDUFAF4,
NDUFAF5, NDUFAF6, NDUFAF7, NDUFAF8, NDUFB1, NDUFB11, NDUFB2, NDUFB3, NDUFB5, NDUFB6, NDUFB7, NDUFB9, NDUFC1, NDUFC2, NDUFC2-KCTD14, NDUFS1, NDUFS2, NDUFS3, NDUFS6, NDUFS7, NDUFS8, NDUFV1, NDUFV1-DT, NDUFV2, NDUFV3,
NEBL, NECAB3, NECAP1, NECTIN1, NECTIN2, NEDD1, NEDD4L, NEDD8, NEDD8-MDP1, NEIL1, NEIL3, NEK1, NEK11, NEK2, NEK2-DT, NEK4, NEK6, NEK9, NELFA, NELFB, NELFE, NELL2, NEMF, NEMP2, NEMP2-DT,
NENF, NEO1, NEPRO-AS1, NET1, NETO2, NEU1, NEU3, NEUID, NEURL1B, NEURL3, NEURL4, NEXN, NF1, NF2, NFAT5, NFATC1, NFATC2, NFATC3, NFATC4, NFE2L1, NFE2L1-DT, NFE2L2, NFE2L3, NFIA, NFIB,
NFIC, NFIL3, NFIX, NFKB1, NFKB2, NFKBIA, NFKBIB, NFKBID, NFKBIL1, NFKBIZ, NFRKB, NFS1, NFU1, NFYB, NGDN, NGFR, NGLY1, NGRN, NHEJ1, NHLRC3, NHP2, NHSL1, NHSL2, NHSL3, NIBAN2,
NICN1, NID2, NIF3L1, NIFK, NIFK-AS1, NIN, NINJ1, NIP7, NIPA1, NIPAL1, NIPAL2, NIPBL, NIPSNAP1, NIPSNAP2, NISCH, NIT1, NIT2, NKAIN4, NKAPD1, NKAPP1, NKD1, NKILA, NKIRAS1, NKIRAS2, NKRF,
NKTR, NKX2-5, NLE1, NLGN1, NLGN2, NLK, NLN, NLRC5, NLRP2, NLRX1, NMD3, NME1, NME1-NME2, NME3, NME4, NME6, NMNAT1, NMRAL1, NMRK1, NMT1, NMT2, NOA1, NOB1, NOC2L, NOC3L,
NOC4L, NOD1, NOL12, NOL3, NOL4L, NOL4L-DT, NOL7, NOL8, NOLC1, NONO, NOP14, NOP16, NOP2, NOP53, NOP56, NOP9, NOS1AP, NOSIP, NOTCH1, NOXA1, NOXO1, NPAS2, NPAS3, NPAT, NPC1,
NPC2, NPEPPS, NPHP1, NPHP3, NPHP3-ACAD11, NPHP3-AS1, NPHP4, NPIPB2, NPLOC4, NPM3, NPRL3, NPTN, NPTX2, NPTXR, NPW, NPY, NQO1-DT, NQO2, NQO2-AS1, NR1D2, NR1H2, NR1H3, NR2C1, NR2C2, NR2C2AP,
NR2E1, NR2F1, NR2F2, NR2F2-AS1, NR2F6, NR3C1, NR3C2, NR4A1, NR4A2, NR4A3, NRARP, NRAV, NRBF2, NRBP1, NRBP2, NRDC, NRDE2, NREP, NRF1, NRG1, NRG2, NRG3, NRIP1, NRL, NRM,
NRP1, NRP2, NRSN2, NRXN2, NSA2, NSD1, NSD2, NSD3, NSDHL, NSFL1C, NSG1, NSL1, NSMAF, NSMCE1, NSMCE1-DT, NSMCE2, NSMCE4A, NSMF, NSRP1, NSUN2, NSUN3, NSUN4, NSUN5, NSUN6, NSUN7,
NT5C, NT5C3A, NT5C3B, NT5DC1, NT5DC2, NT5DC3, NT5E, NT5M, NTAN1, NTAQ1, NTHL1, NTMT1, NTN1, NTN4, NTNG2, NTPCR, NUB1, NUBP1, NUBP2, NUBPL, NUCB1, NUCB2, NUCLEOLIN, NUDC, NUDCD1,
NUDCD2, NUDCD3, NUDT1, NUDT16, NUDT16-DT, NUDT16L1, NUDT17, NUDT18, NUDT19, NUDT2, NUDT21, NUDT22, NUDT3, NUDT4, NUDT5, NUDT6, NUDT7, NUDT8, NUDT9, NUF2, NUFIP1, NUFIP2, NUMA1, NUMBL, NUP107,
NUP153, NUP155, NUP160, NUP188, NUP210, NUP214, NUP37, NUP42, NUP43, NUP50, NUP50-DT, NUP54, NUP62, NUP85, NUP88, NUP93-DT, NUS1, NUSAP1, NUTF2, NUTM1, NUTM2A-AS1, NUTM2B-AS1, NVL, NXF1, NXN,
NXPE3, NXPH3, NYAP1, OAF, OARD1, OAS3, OAT, OAZ1, OAZ2, OAZ3, OBSL1, OCEL1, OCIAD1, OCRL, ODAD1, ODAD3, ODC1, ODF2, ODF2L, ODR4, OFD1, OGA, OGDH, OGFOD1, OGFOD2,
OGFOD3, OGFR, OGFRL1, OGG1, OGT, OIP5, OIP5-AS1, OLA1, OLFM2, OLFML2A, OLFML2B, OLMALINC, OMA1, ONECUT1, ONECUT2, OPA1, OPN3, OPRL1, OPTN, OR13J1, OR7E14P, ORAI3, ORC1, ORC2, ORC3,
ORC4, ORC5, ORC6, ORMDL1, ORMDL2, ORMDL3, OSBP2, OSBPL10, OSBPL11, OSBPL1A, OSBPL3, OSBPL5, OSBPL6, OSBPL7, OSBPL8, OSBPL9, OSCAR, OSCP1, OSER1, OSER1-DT, OSGEP, OSGEPL1, OSGIN2, OSMR, OSR2,
OST4, OSTF1, OTUB1, OTUB2, OTUD1, OTUD4, OTUD5, OTUD6B-AS1, OTUD7A, OTUD7B, OTULIN, OTULIN-DT, OTULINL, OTX1, OVOL2, OXA1L, OXA1L-DT, OXLD1, OXNAD1, OXR1, OXSM, OXSR1, P2RY2, P3H1, P3H2-AS1,
P3H4, P4HA2, P4HB, P4HTM, PA2G4, PAAF1, PABIR1, PABIR2, PABPC1, PABPC1L, PABPC4, PABPC4L, PABPN1, PACC1, PACRG, PACRGL, PACS1, PACS2, PACSIN2, PACSIN3, PAF1, PAFAH1B1, PAFAH1B3, PAFAH2, PAICS,
PAIP1, PAIP2, PAK1, PAK1IP1, PAK4, PALB2, PALLD, PALM3, PALS1, PALS2, PAM, PAM16, PAMR1, PAN3, PANK1-AS1, PANK2, PANK3, PANK3P1, PANK4, PANX1, PANX2, PAOX, PAPOLA, PAPOLB, PAPOLG,
PAPSS1, PAQR3, PAQR4, PAQR8, PARAIL, PARD3, PARD3B, PARD6A, PARD6B, PARG, PARGP1, PARK7, PARL, PARN, PARP10, PARP11, PARP12, PARP16, PARP2, PARP3, PARP4, PARP6, PARP8, PARP9, PARPBP,
PARS2, PARVB, PASK, PATJ, PATL1, PATL1-DT, PATL2, PATZ1, PAWR, PAWRP1, PAX9, PAXBP1-AS1, PAXIP1, PAXIP1-DT, PBK, PBLD, PBRM1, PBX1, PBX3, PC, PCAT7, PCBD1, PCBD2, PCBP1, PCBP1-AS1,
PCBP2, PCBP4, PCCA, PCCB, PCDH1, PCDH7, PCDHAC1, PCED1A, PCED1B, PCGF1, PCGF3, PCGF5, PCGF6, PCID2, PCLAF, PCM1, PCMT1, PCMTD1, PCMTD2, PCNA, PCNP, PCNT, PCNX2, PCNX3, PCNX4,
PCNX4-DT, PCOLCE, PCOLCE-AS1, PCOLCE2, PCOTH, PCSK4, PCSK6, PCSK7, PCTP, PCYOX1, PCYOX1L, PCYT1A, PCYT2, PDAP1, PDCD10, PDCD2, PDCD2L, PDCD4, PDCD5, PDCD6, PDCD6IP, PDCL, PDCL3, PDE2A, PDE2A-AS1,
PDE3A, PDE3B, PDE4A, PDE4D, PDE4DIP, PDE5A, PDE6D, PDE7A, PDE8A, PDF, PDGFA, PDGFA-DT, PDGFC, PDHA1, PDHB, PDHX, PDIA3, PDIA4, PDIA5, PDIK1L, PDK1, PDK2, PDK3, PDLIM2, PDLIM4,
PDLIM7, PDP1, PDP2, PDPK1, PDPR, PDPR2P, PDS5A, PDS5B, PDSS2, PDXDC1, PDXDC2P, PDXDC2P-NPIPB14P, PDXK, PDXP-DT, PDZD11, PDZD2, PDZD7, PDZD8, PEA15, PEAK1, PEBP4, PECR, PEDS1, PEDS1-UBE2V1, PEF1,
PEG10, PELI1, PELI3, PELO-AS1, PELP1, PELP1-DT, PEMT, PER2, PES1, PET100, PET117, PEX10, PEX11A, PEX11B, PEX11G, PEX12, PEX13, PEX14, PEX16, PEX19, PEX2, PEX26, PEX3, PEX5, PEX6,
PEX7, PFAS, PFDN2, PFDN4, PFDN5, PFDN6, PFKFB2, PFKFB3, PFKFB3-AS1, PFKM, PFKP, PFKP-DT, PFN1, PFN2, PGAM5, PGAP2, PGAP6, PGBD1, PGBD2, PGBD4, PGD, PGF, PGGHG, PGLS, PGLS-DT,
PGM1, PGM2, PGM2L1, PGM3, PGM5P2, PGP, PGRMC1, PGRMC2, PGS1, PHACTR2, PHACTR4, PHAF1, PHB1, PHB2, PHC2, PHETA2, PHF1, PHF10, PHF11, PHF12, PHF19, PHF2, PHF20, PHF20L1, PHF21A,
PHF21B, PHF23, PHF3, PHF5A, PHF6, PHF7, PHF8, PHIP, PHKA1, PHKA2, PHKB, PHKG2, PHLDA1, PHLDA2, PHLDB1, PHLDB2, PHLPP2, PHOSPHO2, PHPT1, PHRF1, PHTF1, PHTF2, PHYH, PI4KA, PI4KB,
PIAS1, PIAS2, PIAS3, PIAS4, PIBF1, PICALM, PICART1, PICK1, PIDD1, PIERCE1, PIERCE2, PIEZO1, PIGA, PIGB, PIGBOS1, PIGC, PIGF, PIGG, PIGH, PIGL, PIGM, PIGN, PIGP, PIGQ, PIGT,
PIGU, PIGW, PIGX, PIGZ, PIH1D1, PIH1D2, PIK3AP1, PIK3C2A, PIK3C2B, PIK3C3, PIK3CA, PIK3CA-DT, PIK3CB, PIK3IP1, PIK3R1, PIK3R3, PIK3R4, PIKFYVE, PIM1, PIM3, PIN1, PIN1-DT, PIN4, PINK1, PINX1,
PIP4K2A, PIP4K2B, PIP4K2C, PIP4P1, PIP4P2, PIP5K1B, PIP5K1C, PIPOX, PIR, PISD, PITHD1, PITPNA-AS1, PITPNB, PITPNC1, PITPNM1, PITPNM2, PITRM1, PITX1, PITX1-AS1, PITX2, PIWIL2, PIWIL4, PIWIL4-AS1, PJA2, PJVK,
PKD1, PKD1P6, PKD2, PKIB, PKIG, PKM, PKMYT1, PKN1, PKN2, PKN3, PKNOX1, PKNOX2-DT, PKP1, PKP2, PKP4, PLA2G12A, PLA2G15, PLA2G4C, PLA2G4E-AS1, PLA2G6, PLAA, PLAAT3, PLAC9, PLAG1, PLAGL2,
PLAUR, PLBD2, PLCB3, PLCG1, PLCH2, PLCXD2, PLD1, PLD2, PLD3, PLEC, PLEK2, PLEKHA2, PLEKHA3, PLEKHA5, PLEKHA7, PLEKHA8, PLEKHA8P1, PLEKHF1, PLEKHF2, PLEKHG2, PLEKHG3, PLEKHG5, PLEKHG6, PLEKHH1, PLEKHH2,
PLEKHH3, PLEKHJ1, PLEKHM1P1, PLEKHM2, PLEKHM3, PLEKHO2, PLGRKT, PLIN2, PLIN3, PLK1, PLK2, PLK3, PLK4, PLLP, PLOD1, PLOD2, PLOD3, PLPBP, PLPP4, PLPP5, PLPPR5, PLRG1, PLS1, PLS3, PLSCR1,
PLSCR3, PLSCR4, PLTP, PLXDC1, PLXNA3, PLXNA4, PLXNB1, PLXND1, PMAIP1, PMEL, PMEPA1, PML, PMP22, PMPCA, PMS1, PMS2, PMS2CL, PMS2P3, PMS2P4, PNISR, PNKD, PNKP, PNMT, PNO1, PNP,
PNPLA6, PNPLA7, PNPLA8, PNPT1, PNRC1, PNRC1-DT, PNRC2, POC1A, POC5, POFUT1, POFUT2, POFUT4, POGK, POGLUT1, POGLUT2, POLA1, POLB, POLD1, POLD2, POLD3, POLD4, POLDIP2, POLE, POLE2, POLE3,
POLE4, POLG, POLG-DT, POLG2, POLH, POLI, POLK, POLL, POLM, POLQ, POLR1A, POLR1B, POLR1C, POLR1E, POLR1H, POLR1HASP, POLR2B, POLR2C, POLR2D, POLR2E, POLR2F, POLR2G, POLR2H, POLR2J3-UPK3BL2, POLR2J4,
POLR2L, POLR2M, POLR3A, POLR3B, POLR3C, POLR3D, POLR3E, POLR3F, POLR3G, POLR3GL, POLR3H, POLR3K, POLRMT, POM121, POM121C, POMGNT2, POMK, POMP, POMT2, POMZP3, PON2, POP1, POP5, POP7, POR,
POU2F1, POU2F2, POU3F1, POU6F1, PPA1, PPA2, PPAN, PPAN-P2RY11, PPARA, PPARGC1B, PPAT, PPCDC, PPCS, PPDPF, PPFIA1, PPFIA3, PPFIBP1, PPFIBP2, PPHLN1, PPIA, PPIB, PPIC, PPID, PPIEL, PPIG,
PPIH, PPIL2, PPIL3, PPIL4, PPIL6, PPIP5K2, PPL, PPM1A, PPM1D, PPM1F, PPM1G, PPM1H, PPM1J, PPM1K, PPM1K-DT, PPM1L, PPM1M, PPM1N, PPME1, PPOX, PPP1CA, PPP1CB, PPP1CC, PPP1R10, PPP1R11,
PPP1R12A, PPP1R12A-AS1, PPP1R12C, PPP1R13B, PPP1R13B-DT, PPP1R14B, PPP1R14B-AS1, PPP1R16A, PPP1R18, PPP1R2, PPP1R21, PPP1R26, PPP1R35-AS1, PPP1R37, PPP1R3B, PPP1R3E, PPP1R3F, PPP1R7, PPP1R8, PPP1R9A, PPP2CA, PPP2CB, PPP2R1A, PPP2R1B, PPP2R2A,
PPP2R2D, PPP2R3A, PPP2R3B, PPP2R3C, PPP2R5A, PPP2R5B, PPP2R5C, PPP2R5D, PPP2R5E, PPP3CA, PPP3CA-DT, PPP3CB-AS1, PPP3CC, PPP3R1, PPP4C, PPP4R1, PPP4R2, PPP4R3A, PPP4R3B, PPP4R3B-DT, PPP4R4, PPP5C, PPP5D1P, PPP6R3, PPT1,
PPT2, PPT2-EGFL8, PPWD1, PQBP1, PRADC1, PRAG1, PRANCR, PRC1, PRCP, PRDM1, PRDM10, PRDM10-DT, PRDM11, PRDM15, PRDM16, PRDM16-DT, PRDM2, PRDM8, PRDX2, PRDX5, PRDX6, PRELID1, PRELID2, PRELID3B, PREP,
PREPL, PREX1, PRH1, PRICKLE1, PRICKLE3, PRIM1, PRIMPOL, PRKAA1, PRKAB1, PRKAB1-AS1, PRKAB2, PRKACA, PRKAG1, PRKAG2, PRKAR1A, PRKAR1B, PRKAR2A, PRKAR2A-AS1, PRKCA, PRKCD, PRKCE, PRKCG, PRKCH, PRKCQ, PRKCQ-AS1,
PRKCSH, PRKCZ, PRKCZ-DT, PRKD2, PRKD3, PRKD3-DT, PRKDC, PRKG1-AS1, PRKN, PRKRA, PRKRIP1, PRKX, PRMT1, PRMT2, PRMT2IP, PRMT3, PRMT5, PRMT5-DT, PRMT7, PRNP, PROM2, PRORP, PROS1, PROSER1, PROSER3,
PROX1, PROX1-AS1, PRPF31, PRPF38A, PRPF39-DT, PRPF4, PRPF40A, PRPF40B, PRPF8, PRPS2, PRPSAP2, PRR11, PRR12, PRR14, PRR14L, PRR15, PRR3, PRR4, PRR5, PRR5-ARHGAP8, PRR7, PRRC1, PRRC2A, PRRC2B, PRRG2,
PRRG4, PRRT1, PRRT3, PRSS16, PRSS23, PRSS27, PRSS36, PRUNE1, PRXL2B, PRXL2C, PSCA, PSD, PSD3, PSD4, PSEN1, PSEN2, PSIP1, PSKH1, PSMA1, PSMA2, PSMA3, PSMA3-AS1, PSMA4, PSMA5, PSMA7,
PSMB10, PSMB5, PSMB7, PSMC2, PSMC3, PSMC3IP, PSMC4, PSMC5, PSMC6, PSMD10, PSMD11, PSMD12, PSMD13, PSMD14, PSMD14-DT, PSMD2, PSMD3, PSMD4, PSMD5, PSMD6, PSMD7-DT, PSMD8, PSMD9, PSME1, PSME2,
PSME3, PSME3IP1, PSME4, PSMG1, PSMG2, PSMG3, PSMG3-AS1, PSMG4, PSPH, PSRC1, PSTK, PSTPIP2, PTBP1, PTBP2, PTBP3, PTCD1, PTCD2, PTCD3, PTCH1, PTCHD1, PTCHD4, PTDSS1, PTDSS2, PTEN, PTENP1,
PTENP1-AS, PTER, PTGER4, PTGES2, PTGES2-DT, PTGES3, PTGES3L, PTGES3L-AARSD1, PTGFRN, PTGR1, PTGR2, PTGR3, PTGS2, PTH1R, PTHLH, PTK2, PTK2B, PTK7, PTMA, PTMS, PTOV1, PTOV1-AS1, PTP4A1, PTP4A2, PTPA,
PTPDC1, PTPMT1, PTPN11, PTPN12, PTPN13, PTPN14, PTPN18, PTPN2, PTPN21, PTPN23, PTPN4, PTPN6, PTPN9, PTPRA, PTPRE, PTPRF, PTPRG, PTPRJ, PTPRK, PTPRS, PTRH1, PTRH2, PTRHD1, PTS, PTTG1,
PTTG1IP, PUDP, PUM1, PUM2, PURA, PURB, PURG, PUS1, PUS10, PUS7L, PUSL1, PVT1, PWP1, PWWP2A, PWWP3A, PXDN, PXK, PXMP2, PXN-AS1, PXT1, PXYLP1, PYCR1, PYCR2, PYCR3, PYGB,
PYGL, PYGO2, PYM1, PYROXD1, PYROXD2, QDPR, QKI, QNG1, QPCTL, QRICH1, QRSL1, QSER1, QSOX1, QTMAN, QTRT2, R3HCC1, R3HDM2-DT, R3HDM4, RAB10, RAB11A, RAB11B-AS1, RAB11FIP2, RAB11FIP3, RAB11FIP4, RAB11FIP5,
RAB13, RAB18, RAB20, RAB21, RAB22A, RAB23, RAB24, RAB27A, RAB27B, RAB28, RAB29, RAB2A, RAB2B, RAB30, RAB30-DT, RAB31, RAB32, RAB34, RAB35-AS1, RAB39A, RAB3D, RAB3GAP2, RAB3IL1, RAB3IP, RAB3IP-DT,
RAB40B, RAB40C, RAB4A, RAB4A-AS1, RAB5A, RAB5B, RAB5C, RAB5IF, RAB6A, RAB7A, RAB8B, RAB9A, RABAC1, RABEP1, RABEP2, RABEPK, RABGAP1, RABGAP1L, RABGAP1L-DT, RABGEF1, RABGGTA, RABIF, RABL2B, RABL3, RABL6,
RAC1, RAC3, RACGAP1, RAD1, RAD17, RAD18, RAD21, RAD21-AS1, RAD23B, RAD50, RAD51, RAD51-AS1, RAD51AP1, RAD51B, RAD51C, RAD52, RAD54L, RAD9A, RAD9B, RADX, RAE1, RAF1, RAG1, RAG2, RAI1,
RAI14, RAI2, RALA, RALB, RALBP1, RALGAPA1, RALGAPA2, RALGAPB, RALGDS, RALGPS1, RALGPS2, RALY, RAMAC, RAN, RANBP1, RANBP10, RANBP2, RANBP3, RANBP3-DT, RANBP6, RANBP9, RANGAP1, RANGRF, RAP1A, RAP1B,
RAP1GAP2, RAP2A, RAP2B, RAP2C, RAP2C-AS1, RAPGEF5, RAPGEF6, RAPGEFL1, RAPH1, RARA, RARG, RARS2, RASA1, RASA2, RASAL2, RASAL2-AS1, RASD2, RASGEF1A, RASGEF1B, RASGEF1C, RASGRF2, RASGRP2, RASL10B, RASL11A, RASSF1-AS1,
RASSF3, RASSF3-AS1, RASSF4, RASSF7, RASSF8, RASSF8-AS1, RAVER1, RAVER2, RB1, RB1-DT, RB1CC1, RBAK, RBAK-RBAKDN, RBBP4, RBBP5, RBBP6, RBBP7, RBBP8, RBBP9, RBCK1, RBFA, RBFOX2, RBIS, RBKS, RBL1,
RBL2, RBM10, RBM12, RBM12B, RBM12B-DT, RBM14, RBM14-RBM4, RBM15, RBM15-AS1, RBM17, RBM18, RBM19, RBM22, RBM23, RBM24, RBM25, RBM26, RBM26-AS1, RBM27, RBM28, RBM3, RBM33, RBM33-DT, RBM34, RBM38,
RBM39, RBM4, RBM42, RBM47, RBM48, RBM4B, RBM5, RBM6, RBM7, RBM8A, RBMS1, RBMX, RBMX2, RBP1, RBPJ, RBX1, RC3H1, RC3H1-DT, RC3H2, RCAN1, RCBTB1, RCBTB2, RCC1, RCC1L, RCC2,
RCCD1, RCE1, RCHY1, RCN1, RCN2, RCN3, RCOR1, RCOR3, RDH10, RDH13, RDM1, RDM1P5, RDX, RECQL, RECQL4, RECQL5, REEP1, REEP2, REEP3, REEP4, REEP5, REEP6, REL, REL-DT, RELA,
RELCH, RELL1, RELL2, REPS1, REPS2, RER1, RERE, RERG, RESF1, REST, RETREG2, RETREG3, RETSAT, REV1, REV3L, REX1BD, REXO1, REXO2, REXO4, REXO5, RF02164, RFC1, RFC2, RFC4, RFC5,
RFESD, RFFL, RFK, RFKP2, RFNG, RFT1, RFWD3, RFX1, RFX2, RFX5, RFX5-AS1, RFX7, RFXANK, RGCC, RGL1, RGL2, RGMB, RGMB-AS1, RGP1, RGS10, RGS12, RGS14, RGS17, RGS19, RGS20
